Organism: Homo sapiens
Source: ChEA3 tissue library, innate immunity
Content: genes co-expressed with the factor in samples of this tissue

Co-expressed genes (300):
SOX15, TOPORS, ZNF407, SPTY2D1, PDXDC2P, MEP1B, ZBTB1, KLHL15, SIRT1, CPEB4, KRT8P46, TENT4B, MYSM1, DESI2, YTHDF3, LRRC37A15P, MED12L, MED13, RNF103, EIF2AK3, ZBTB11, NUFIP1, SEC24B, NAA16, ZBTB2,
EP300, RAET1G, JOSD1, AC006042.8, SACK1D, CRTAM, EPHA6, AC024937.6, PCF11, SEPTIN14P19, NRBF2P5, AHI1, YY1P1, AC005077.8, GOLGA6A, AC092798.2, NR2E3, C16orf78, RP11-618P13.1, PURB, CRIPTOP6, TYW1B, TRBJ1-1, SNRPCP19, GS1-259H13.7,
AC018463.4, RP11-777B9.4, TRAV26-2, NDUFA3P2, OFD1P5Y, TRAV34, RP11-63N3.2, RP11-856M7.8, SLC25A39P2, ATXN1L, PRAMEF20, NUTF2P5, TRAJ39, GPR149, GOLGA2P6, ADNP2, WDR82P1, RP11-417N10.5, CTD-2561J22.1, ZBTB40, CNTF, ASB2, TRAJ37, RP11-305B6.1, APOOP5,
AC079305.5, AC007790.4, PDPK1, MAP2K4P1, HERC2P7, IKZF5, RP11-1G11.2, NPM1P19, CHD1, SEPTIN14P8, RPSAP10, TRAT1, RP11-571F15.2, VCAM1, TRBJ1-3, RPL26P35, FBXO33, RIOK3, ATP5F1CP1, FAM86KP, CEP95, FNIP1, AFF4, LMTK2, ANO3,
KLF10, SCML1, SLC38A2, TAS2R64P, AC092835.2, EBLN2, FOXP3, RP11-252P18.1, ASH1L, TRBV7-3, DDX3X, SLC7A5P1, UBQLN1, ASXL2, RAET1K, SBDSP1, RCOR1, ZBED2, BX255923.2, CHM, RGL4, GRHL3, GAPDHP24, BICDL1, GPR19,
SON, CYP2F1, AFTPH, TRBJ1-4, RP11-545M17.3, STAG1, ATL2, PSMC1P11, MEX3C, NUFIP2, PAG1, SCAF8, RP11-69H7.2, TRBJ1-2, TRAV21, KCTD9, ATF1, NAF1, WASHC2C, NIPBL, CTD-2218G20.1, SOCS5, BHLHE40, PARD6G, SYNJ1,
TIGIT, PAXBP1, TRGV10, GABRR3, SLAIN2, ZNF207, GABRR2, SNX16, TET3, OSBPL8, BPIFB9P, WASHC2A, ZFP91, MED1, EIF5, PPP4R3A, POLR3A, CNST, EPC2, SNAPC1, KHDC4, AC017083.2, TTC32, CCNT1, PRP4K,
SERTAD2, SMG1P2, USP32, RGPD8, RRN3, RANBP2, SAP130, AEBP2, UBAP2, BEND3P3, EAF1, PPP1R13B, THAP1, HSP90AA4P, KANSL1, RP4-742C19.12, LIN52, DNAJC27, KBTBD8, ITGAL, CYCS, TUFT1, PP2D1, RP4-778K6.1, RP11-1079J22.1,
CREBRF, ATG14, LATS2, XAGE5, SBNO1, ZNF800, RPL7AP34, CEP76, CHD2, SNIP1, ATG2B, DLG1, PPM1D, FNDC7, RPS26P8, SDE2, BPTF, FBXW7, CDKL4, RBM25, GRIN2C, ANKRD31, MRPS31P2, SPOPL, ELOVL4,
DRC7, TRIM75, CLK1, USP16, ZMYM5, GPATCH8, SLMAP, PRKCQ, ATP6V1C1, AC008694.2, YOD1, MED23, LEMD3, MIER3, GNA13, INTS2, TRAPPC8, TSC1, TNFRSF10D, RFESD, OR6E1P, TRBJ1-6, ZFC3H1, OVGP1, WAC,
ARFGEF2, BAAT, TRGJ1, TRGJ2, HNRNPKP3, TRAJ31, RMND5A, ULBP1, HSPH1, ZBTB43, THUMPD1, OPALIN, RP11-61N20.3, PPP6R3, WNT11, WBP11, PTP4A2P1, RP11-35N6.6, MRPS15P1, MST1L, ROCK1, RP3-467N11.2, DLX2, KDM2A, NUCLEOLINP1,
RAB7A, MYH2, POLR2A, NFAT5, LONRF3, OOSP1, NAALAD2, OSBP, CLDND1, ZNF721, GEM, DNAJA1, PLK2, RAPGEF6, NPY1R, SPDYE4, MSL2, CEP162, APOH, SDHAP2, HMGB1P20, ETF1, NUTM2F, ERCC6L2, HRK

Transcription factor: ZBTB21 (zinc finger and BTB domain containing 21)
